Organism: Homo sapiens
Source: DSigDB
Evidence: approved drug, PubChem bioassay activity

Targets (6):
- YES1 (YES proto-oncogene 1, Src family tyrosine kinase): Potency 1.7291 uM
- MAOB (monoamine oxidase B): IC50 0.298 uM; Ki 0.5 uM
- PPARA (peroxisome proliferator activated receptor alpha): EC50 6.68 uM
- PPARG (peroxisome proliferator activated receptor gamma): EC50 0.14 uM; EC50 0.2 uM; EC50 0.3 uM; EC50 0.39 uM
- MAOA (monoamine oxidase A): IC50 35.069 uM
- CA2 (carbonic anhydrase 2): IC50 0.114 uM

Compound: Pioglitazone
